purine nucleobase transmembrane transporter activity
Macaca mulatta, Gene Ontology annotations

Enables the transfer of purine nucleobases, one of the two classes of nitrogen-containing ring compounds found in DNA and RNA, from one side of a membrane to the other.

Identifier: GO:0005345
Synonyms: purine base transmembrane transporter activity
Parent terms: is a nucleobase transmembrane transporter activity
Child terms with annotated genes: adenine transmembrane transporter activity (2); guanine transmembrane transporter activity (3); pyrimidine- and adenosine-specific:sodium symporter activity (3)
Aspect: molecular function
Evidence codes: IEA electronic annotation

Genes annotated directly (1):
- SLC28A2 (solute carrier family 28 member 2): enables, IEA

Further genes annotated to more specific terms (5):
- SLC28A1 (solute carrier family 28 member 1)
- SLC28A3 (solute carrier family 28 member 3)
- SLC29A2 (solute carrier family 29 member 2)
- SLC29A3 (solute carrier family 29 member 3)
- SLC43A3 (solute carrier family 43 member 3)
